Organism: Homo sapiens
Source: Enrichr library BioPlex 2017
Set type: proteins that physically interact with the named protein or belong to its complex
Resource: http://bioplex.hms.harvard.edu/

Genes (23):
- PLPPR2 (phospholipid phosphatase related 2)
- SPATA24 (spermatogenesis associated 24)
- NUDT6 (nudix hydrolase 6)
- RIN1 (Ras and Rab interactor 1)
- SCGB1D1 (secretoglobin family 1D member 1)
- LZTS2 (leucine zipper tumor suppressor 2)
- GORASP2 (golgi reassembly stacking protein 2)
- TAFA3 (TAFA chemokine like family member 3)
- HSPB9 (heat shock protein family B (small) member 9)
- RAB40AL (RAB40A like)
- GCDH (glutaryl-CoA dehydrogenase)
- RAB40A (RAB40A, member RAS oncogene family)
- LRRC36 (leucine rich repeat containing 36)
- ZMAT3 (zinc finger matrin-type 3)
- TRAF2 (TNF receptor associated factor 2)
- GH2 (growth hormone 2)
- WDR18 (WD repeat domain 18)
- TRIB1 (tribbles pseudokinase 1)
- PDIA6 (protein disulfide isomerase family A member 6)
- CSH1 (chorionic somatomammotropin hormone 1)
- RAB40B (RAB40B, member RAS oncogene family)
- RGS3 (regulator of G protein signaling 3)
- TRIB2 (tribbles pseudokinase 2)

Gene list: ISCA1
